PMC3708725-supp E12-10-0737v1 mc-E12-10-0737-s02.xls-Top Loadings-PC1-- Including Genes With Eigenvalues Down To An Absolute Value Of 4 0
Homo sapiens, Enrichr library Rummagene signatures

Study: PMC3708725
Set type: gene sets mined from supplementary tables of open-access papers
Resource: https://rummagene.com/

Labelled down (220):
ACOX2, ACSL1, AKR1B1, AKR1C1, AKR1C2, AKR1C3, AKR1C4, ALDH1A3, ALDH3A1, ALOX15B, ASPM, ASS1, ATP9A, AURKA, AURKB, AXL, BIRC5, BUB1, CA12, CCDC34, CCL20, CCNA2, CCNB1, CCNB2, CCNF,
CD59, CDC20, CDC25C, CDCA2, CDCA3, CDCA5, CDCA8, CDK1, CDKN3, CEACAM1, CEACAM5, CEACAM6, CEACAM7, CENPA, CENPF, CENPM, CEP55, CFB, CFLAR, CHST15, CKAP2L, CKS1B, CKS2, CLDN1, COL7A1,
COL8A1, CRELD2, CTSL, CTSV, CXCL1, CXCL2, CXCL3, DCN, DHRS1, DLGAP5, DSC2, ERRFI1, FAP, FBXO32, FLNB, GBP1, GBP2, GBP3, GJB2, GRINA, H2AC18, H2AC19, H2AC20, H2BC13, H2BC5,
HAS3, HMGB2, HMGN2, HMMR, HSD11B1, HSPA5, HSPB1, IFI27, IFI27L1, IFI27L2, IFI44, IFIT1, IFIT1B, IL1A, IL1B, IRF9, ITGA5, ITGAV, KIF11, KIF14, KIF20A, KIF20B, KIF23, KIF2C, KIFC1,
KLK5, KLK7, KRT14, KRT16, KRT17, KRT6A, KRT6B, KRT6C, KYNU, LAMA3, LCN2, LMNB1, LOX, MAFB, MAOA, MFGE8, MMP9, MSLN, MTFP1, MTSS1, MUC1, MVP, MXD4, MYO1B, NCAPD2,
NCCRP1, NDRG1, NEK2, NMU, NRBP2, NUDT1, NUSAP1, OAS2, OIP5, OLR1, OPLAH, OPTN, P3H2, PALLD, PBK, PDK4, PDPN, PDZK1IP1, PHGDH, PLCH2, PLK4, PLOD2, POC1A, PRC1, PRSS8,
PSAT1, PSG1, PSG3, PSG4, PSG6, PSG7, PSG8, PSG9, PSRC1, PTTG1, PTTG2, PTTG3P, RARRES1, RFC5, RGS2, RRM1, S100A4, S100A7, S100A7A, S100A7P3, S100A8, S100A9, SAA1, SAA2, SACK1D,
SAPCD2, SAT1, SBSN, SCG5, SDCBP2, SERPINA3, SERPINB1, SERPINE1, SERPINE2, SIRPA, SLC11A2, SLC39A14, SLC46A3, SLC7A2, SLPI, SMC4, SOD2, SPC24, SPDL1, SPRR1A, SPRR1B, SPRR2A, SPRR2B, SPRR2D, SPRR2E,
SPRR2F, SPRR2G, STC1, STMN1, SUSD2, TAP1, TAPBP, TGM2, TNIP1, TOP2A, TPX2, TRMT5, TROAP, TUBB3, TUFT1, TYMP, TYMS, UBE2C, UBE2L6, YPEL5
